cellular lipid metabolic process (GO:0044255)
Homo sapiens, miEAA, GO Annotations indirect mature

microRNAs (173):
hsa-miR-1193, hsa-miR-6790-3p, hsa-miR-6832-5p, hsa-miR-4999-5p, hsa-miR-153-5p, hsa-miR-7107-5p, hsa-miR-2114-3p, hsa-miR-873-5p, hsa-miR-548ab, hsa-miR-520g-3p, hsa-miR-5010-3p, hsa-miR-4482-5p, hsa-miR-4718, hsa-miR-548n, hsa-miR-6843-3p, hsa-miR-15b-3p, hsa-miR-211-5p, hsa-miR-125b-2-3p, hsa-miR-4473, hsa-miR-215-3p, hsa-miR-374c-3p, hsa-miR-196b-5p, hsa-miR-372-3p, hsa-miR-2392, hsa-miR-92b-3p,
hsa-miR-3622b-3p, hsa-miR-4715-3p, hsa-miR-5589-5p, hsa-miR-3622a-3p, hsa-miR-615-3p, hsa-miR-125a-3p, hsa-miR-520f-3p, hsa-miR-4742-3p, hsa-miR-559, hsa-miR-6746-5p, hsa-miR-8077, hsa-miR-1976, hsa-let-7d-5p, hsa-miR-548ad-5p, hsa-miR-6849-3p, hsa-miR-548ay-5p, hsa-miR-548j-5p, hsa-miR-1277-5p, hsa-miR-548ae-5p, hsa-miR-4735-3p, hsa-miR-1303, hsa-miR-4680-5p, hsa-miR-32-5p, hsa-miR-4635, hsa-miR-4775,
hsa-miR-664a-5p, hsa-miR-520a-3p, hsa-miR-17-5p, hsa-miR-122b-5p, hsa-miR-1234-3p, hsa-miR-485-5p, hsa-miR-373-3p, hsa-miR-520d-3p, hsa-miR-520e-3p, hsa-miR-6771-5p, hsa-miR-335-5p, hsa-miR-4735-5p, hsa-miR-603, hsa-miR-623, hsa-miR-1468-3p, hsa-miR-4478, hsa-miR-7160-5p, hsa-miR-485-3p, hsa-miR-411-5p, hsa-miR-204-5p, hsa-miR-548o-5p, hsa-miR-520c-3p, hsa-miR-6823-3p, hsa-miR-6818-5p, hsa-miR-6893-5p,
hsa-miR-8070, hsa-miR-4649-3p, hsa-miR-1827, hsa-miR-548c-5p, hsa-miR-634, hsa-miR-640, hsa-miR-3929, hsa-miR-526b-5p, hsa-miR-6884-5p, hsa-miR-302d-3p, hsa-miR-6890-3p, hsa-miR-186-3p, hsa-miR-6867-5p, hsa-miR-1248, hsa-miR-2113, hsa-miR-218-5p, hsa-miR-329-3p, hsa-miR-4438, hsa-miR-548y, hsa-miR-331-5p, hsa-miR-5006-3p, hsa-miR-548h-5p, hsa-miR-4731-5p, hsa-miR-548b-5p, hsa-miR-3130-5p,
hsa-miR-548am-5p, hsa-miR-3927-3p, hsa-miR-1-3p, hsa-miR-4663, hsa-miR-4755-5p, hsa-miR-519d-3p, hsa-miR-6765-3p, hsa-miR-302b-3p, hsa-miR-8485, hsa-miR-6509-5p, hsa-miR-361-3p, hsa-miR-548ak, hsa-miR-4643, hsa-miR-548d-5p, hsa-miR-150-5p, hsa-miR-6505-5p, hsa-miR-512-3p, hsa-miR-302e, hsa-miR-548aq-5p, hsa-miR-526b-3p, hsa-miR-335-3p, hsa-miR-539-3p, hsa-miR-1224-3p, hsa-miR-590-3p, hsa-miR-1537-5p,
hsa-miR-106a-5p, hsa-miR-5186, hsa-miR-548w, hsa-miR-3941, hsa-miR-6821-3p, hsa-miR-548au-5p, hsa-miR-378a-5p, hsa-miR-6848-3p, hsa-miR-106b-5p, hsa-miR-1-5p, hsa-miR-548ap-5p, hsa-miR-940, hsa-miR-548a-5p, hsa-miR-6808-5p, hsa-miR-7151-3p, hsa-miR-483-5p, hsa-miR-493-3p, hsa-miR-362-3p, hsa-miR-18b-5p, hsa-miR-548as-5p, hsa-miR-520h, hsa-miR-374a-5p, hsa-miR-4305, hsa-miR-26b-5p, hsa-miR-1250-3p,
hsa-miR-196a-5p, hsa-miR-92a-3p, hsa-miR-6504-3p, hsa-miR-548i, hsa-miR-3650, hsa-miR-6831-5p, hsa-miR-93-5p, hsa-miR-520b-3p, hsa-miR-548p, hsa-miR-20b-5p, hsa-miR-6778-3p, hsa-miR-5088-3p, hsa-miR-548bb-5p, hsa-miR-302c-3p, hsa-miR-20a-5p, hsa-miR-6807-5p, hsa-miR-4671-3p, hsa-miR-548ar-5p, hsa-miR-4794, hsa-miR-302a-3p, hsa-miR-665, hsa-miR-18a-5p, hsa-miR-155-5p
